[2,2'-bipyridine]-4-carboxylic acid
Homo sapiens, Probes & Drugs

Targets (7):
- KDM2A (lysine demethylase 2A): biochemical pActivity 5.4
- KDM3A (lysine demethylase 3A): biochemical pActivity 5.9
- KDM4A (lysine demethylase 4A): biochemical pActivity 5.9
- KDM4C (lysine demethylase 4C): biochemical pActivity 6.7
- KDM4E (lysine demethylase 4E): biochemical pActivity 6.4
- KDM5C (lysine demethylase 5C): biochemical pActivity 6.2
- KDM6B (lysine demethylase 6B): biochemical pActivity 5.0
